GO term: ribosome
Species: Rattus norvegicus
Database: Gene Ontology annotations
Description: An intracellular organelle, about 200 A in diameter, consisting of RNA and protein. It is the site of protein biosynthesis resulting from translation of messenger RNA (mRNA). It consists of two subunits, one large and one small, each containing only protein and RNA. Both the ribosome and its subunits are characterized by their sedimentation coefficients, expressed in Svedberg units (symbol: S). Hence, the prokaryotic ribosome (70S) comprises a large (50S) subunit and a small (30S) subunit, while the eukaryotic ribosome (80S) comprises a large (60S) subunit and a small (40S) subunit. Two sites on the ribosomal large subunit are involved in translation, namely the aminoacyl site (A site) and peptidyl site (P site). Ribosomes from prokaryotes, eukaryotes, mitochondria, and chloroplasts have characteristically distinct ribosomal proteins.
Identifier: GO:0005840
Parent terms: is a intracellular membraneless organelle
Child terms with annotated genes: organellar ribosome (78); cytosolic ribosome (328); ribosomal subunit (372)
Aspect: cellular component
Evidence codes: IBA biological aspect of ancestor; IDA direct assay; IEA electronic annotation; ISO sequence orthology; ISS sequence or structural similarity; NAS non-traceable author statement

Genes annotated directly (60):
- Dmd (dystrophin): located in, IDA PMID:10411999
- LOC134480302 (large ribosomal subunit protein eL21-like): located in, IDA PMID:3730400; IEA
- Rpl27 (ribosomal protein L27): located in, IDA PMID:3730400; IEA
- Rplp0 (ribosomal protein lateral stalk subunit P0): is active in, NAS (part of presynapse) PMID:14532281; NAS (part of postsynapse) PMID:14532281
- Eef2 (eukaryotic translation elongation factor 2): located in, IDA PMID:12891704; IEA; ISO
- Fubp3 (far upstream element binding protein 3): located in, IDA PMID:23121659
- Rpl18 (ribosomal protein L18): is active in, NAS (part of presynapse) PMID:15020595; NAS (part of postsynapse) PMID:15020595 | located in, IEA
- Hspa14 (heat shock protein family A (Hsp70) member 14): colocalizes with, ISS; IBA; IEA | located in, ISO
- Rps5 (ribosomal protein S5): is active in, IBA
- LOC102550668 (60S ribosomal protein L21-like): located in, IDA PMID:3730400; IEA
- Mrps7 (mitochondrial ribosomal protein S7): is active in, IBA
- LOC120099964 (60S ribosomal protein L21-like): located in, IDA PMID:3730400; IEA
- LOC134485939 (large ribosomal subunit protein eL21-like): located in, IDA PMID:3730400; IEA
- Elavl4 (ELAV like RNA binding protein 4): located in, IDA PMID:15519747
- Rps26 (ribosomal protein S26): located in, IEA; ISO | part of, ISS
- Mt3 (metallothionein 3): located in, IDA PMID:8911664
- LOC134480273 (large ribosomal subunit protein eL21-like): located in, IDA PMID:3730400; IEA
- LOC134480185 (large ribosomal subunit protein eL21-like): located in, IDA PMID:3730400; IEA
- Rps27 (ribosomal protein S27): is active in, ISO | located in, IEA
- Rpl21l3 (ribosomal protein L21 like 3): located in, IDA PMID:3730400; IEA
- Canx (calnexin): located in, IDA PMID:10393181
- Rps23 (ribosomal protein S23): is active in, IBA | located in, NAS PMID:8037726; IEA
- Rpl7 (ribosomal protein L7): located in, IDA PMID:3730400; ISO
- Rpl13a (ribosomal protein L13A): is active in, IBA | located in, IDA PMID:3730400; IEA
- Abcf1 (ATP binding cassette subfamily F member 1): located in, IDA PMID:10931828
- Rps15 (ribosomal protein S15): is active in, NAS (part of postsynapse) PMID:15020595 | located in, IEA
- Rpl11 (ribosomal protein L11): is active in, NAS (part of presynapse) PMID:15020595; NAS (part of postsynapse) PMID:15020595 | located in, IEA
- Pnpt1 (polyribonucleotide nucleotidyltransferase 1): located in, IDA PMID:191106
- Rpl18a (ribosomal protein L18A): located in, IDA PMID:3730400; IEA
- Rpl29 (ribosomal protein L29): located in, IDA PMID:3730400; IEA; ISO
- Rpl7a (ribosomal protein L7A): located in, IDA PMID:3730400; ISO
- LOC134480579 (large ribosomal subunit protein eL21-like): located in, IDA PMID:3730400; IEA
- Snca (synuclein alpha): located in, IDA PMID:11810180
- LOC134484054 (large ribosomal subunit protein eL21): located in, IDA PMID:3730400; IEA
- Rps4x (ribosomal protein S4, X-linked): located in, IDA PMID:1448059; IEA; ISS; ISO
- LOC134485599 (large ribosomal subunit protein eL21-like): located in, IDA PMID:3730400; IEA
- Eef1a1 (eukaryotic translation elongation factor 1 alpha 1): is active in, ISO
- Rpl21l1 (ribosomal protein L21 like 1): located in, IDA PMID:3730400; IEA
- LOC120103572 (60S ribosomal protein L21-like): located in, IDA PMID:3730400; IEA
- Rps28 (ribosomal protein S28): located in, IEA; ISO | part of, ISS
- LOC134486414 (large ribosomal subunit protein eL21): located in, IDA PMID:3730400; IEA
- Rps6 (ribosomal protein S6): is active in, NAS (part of postsynapse) PMID:15020595; IDA (part of presynapse) PMID:27764673; IDA (part of presynapse; part of GABA-ergic synapse; part of hippocampal formation) PMID:27764673 | located in, IEA; ISO
- LOC134485591 (large ribosomal subunit protein eL21-like): located in, IDA PMID:3730400; IEA
- Rpl21l6 (ribosomal protein L21 like 6): located in, IDA PMID:3730400; IEA
- LOC134486654 (large ribosomal subunit protein eL21-like): located in, IDA PMID:3730400; IEA
- LOC108350082 (60S ribosomal protein L21 pseudogene): located in, IDA PMID:3730400; IEA
- Rpl21 (ribosomal protein L21): located in, IDA PMID:3730400; IEA
- Rpl3 (ribosomal protein L3): located in, IDA PMID:3730400; IEA
- Rpl23 (ribosomal protein L23): located in, IDA PMID:3730400; IEA
- Rps29 (ribosomal protein S29): located in, IEA; ISO | part of, ISS
- LOC134484062 (large ribosomal subunit protein eL21-like): located in, IDA PMID:3730400; IEA
- LOC134480843 (large ribosomal subunit protein eL21-like): located in, IDA PMID:3730400; IEA
- Rps13 (ribosomal protein S13): is active in, NAS (part of presynapse) PMID:15020595; NAS (part of postsynapse) PMID:15020595 | located in, IEA
- Psma6 (proteasome 20S subunit alpha 6): located in, ISS; ISO
- Rpl21l2 (ribosomal protein L21 like 2): located in, IDA PMID:3730400; IEA
- Nr0b1 (nuclear receptor subfamily 0, group B, member 1): located in, ISS; ISO
- LOC134484045 (large ribosomal subunit protein eL21-like): located in, IDA PMID:3730400; IEA
- Rpl22 (ribosomal protein L22): is active in, ISO | located in, IDA PMID:8135813; IEA
- Rps8 (ribosomal protein S8): is active in, NAS (part of postsynapse) PMID:15020595 | located in, IEA
- Rps24 (ribosomal protein S24): located in, NAS PMID:2335205; IEA

Genes annotated directly: located in, IEA (359):
Rps12l1, Rpl23al1, Rpl23al4, Rplp2l3, Rps11l1, LOC120096164, LOC120095270, Rpl5l1, Rpl9, ENSRNOG00000063280, Rpl36l5, Rps12l8, LOC120100217, Rpl27al2, Rps17l2, LOC102548369, LOC120098719, LOC120101968, Rpl22l4, LOC103693494, Mrpl12, LOC120096128, Rps20l4, LOC120101316, LOC120096162,
Rn18s, Rn45s, LOC100911728, LOC120094652, Rpl36l2, LOC100362366, Rpl23al9, AABR07058937.1, Rpl31, Cnbd2, ENSRNOG00000068920, LOC120096041, Rpl34l1, Rps18l3, LOC108351703, Rps20, LOC102548890, LOC120098723, LOC120093238, Rps29-ps19, LOC134478821, LOC120101775, Rps13l1, Rpl8l1, Mrpl2,
LOC120100003, Rpl35al10, Rps12l11, Rpl12, Rpl36l7, LOC120100647, LOC120101120, Rps27a, Rpl37l2, LOC120093557, Rpl4, LOC120095010, Rpl37l4, Rps26-ps12, LOC120096035, Rpl35al8, Rpl10, LOC120095889, Mrps30, LOC108350588, Rpl32l3, LOC134480154, Rpl38l4, Rpl17l3, LOC100364427,
LOC120101979, Rpl39l2, Rps18, Rpl41, LOC102550534, Mrpl17, LOC120096149, LOC108349436, Rps15al7, Mrpl9, Rps16l1, Mrpl35, Rps24l7, LOC120096021, LOC120101153, LOC100362400, LOC120101175, LOC100359922, Rpl35a, Rpl15, Rpl5, Faul1, LOC120101142, LOC100361259, Rpl31l2,
Rps29-ps21, Rps18l5, LOC120096079, LOC120101109, Rpl15l1, Rpl17-ps11, LOC100360491, LOC134484088, Rpl39, Rna5s15, Mrpl36, LOC120096165, Rpl27a, Rpl14l2, Rps12l10, LOC120103001, LOC120102772, Mrps18b, Rps8l1, Rpl28, Rpl8, LOC120096068, Mrps14, Rps16, LOC134485594,
Rps12l4, Rpl31l14, Rps20l2, LOC120094858, LOC120093067, Rna5s7, LOC100910180, LOC108353425, Rpl38, Rpl35, LOC120101131, Rpl31l7, Rplp2, LOC120096019, Rpl31l12, Rps24l3, Rpl27l7, Rps2, LOC120098712, LOC100359505, Rps8-ps17, Rpl22l3, Rpl37, Rps3a, Rpl34,
LOC120096182, Uba52, Rps15al4, Rpl22l2, Rpl13l1, Mrpl16, Mrpl23, Mrps2, LOC108349835, Mrps6, Rpl12l2, Rpl10-ps14, LOC100365839, LOC100359613, Mrps5, LOC120096126, LOC102550734, Rna5s9, Rpl38l3, LOC120096087, Colec11, LOC120098711, Rpl15l3, Mrpl20, Rpl35al7,
Mrpl33, Rps18l1, Mrpl49, LOC120096046, ENSRNOG00000066539, LOC102555453, Mrps10, LOC120096163, Mrps16, Rpl27al7, Mrps18c, Rps14, Rps3l1, Rpl18al1, Rpl35al2, Rps15al2, Mrpl18, LOC120093247, Rps35al1, LOC120096120, Rpl35al3, LOC100910017, Rpl39l3, Mrps21, AABR07005886.1,
Mrpl34, Mrpl11, LOC120101393, Rps17, Rpl36a, LOC120098721, LOC120100110, Rpl32, Rpl14, Rpl17l5, LOC134480573, Rps24-ps17, LOC120102552, LOC120093275, Rpl27al5, Rpl36al1, LOC120096098, Mrpl19, Mrps9, Rpl31l9, AABR07034641.1, LOC103690796, Rps26l6, LOC134486536, Rps24-ps19,
AABR07029559.1, Rpl6, Rpl23al8, Rps19l3, Rps20l1, Rna5s4, LOC100912027, Rpl35l1, LOC120102602, LOC120098716, LOC120096057, Rps12l12, Rna5s12, Rpl23a, Rps7, LOC120100542, Rps12l7, LOC120102558, Rps27l3, LOC120096023, Rpl35al11, Rps21, ENSRNOG00000067804, Rna5s13, Rpl26,
LOC120096991, LOC120099694, LOC100360522, LOC120094951, Mrpl3, Rps12l2, Rpl13, Rps28-ps4, LOC120096020, Rps24-ps18, Rpl39l1, Rplp1l1, Rpl17, Mrps23, Rna5s8, Rpl23al7, LOC120096025, LOC120093118, Rpl34l2, Rpl31l15, LOC120096160, Rpl38l5, Rn5-8s, LOC100361180, Rpl19l4,
Rpl27l1, Mrpl27, LOC120098629, LOC120095374, Rpl32l2, Rps19l4, Rplp1, ENSRNOG00000070133, LOC120101931, Uba52l1, Mrpl14, Mrpl22, Rps26l4, Rps16-ps7, Rps12, Rpl37l1, Rps20l3, LOC120098340, AABR07026048.1, Rpl27l2, LOC120096145, Rpl32l5, LOC120102453, Rpl35l2, Rps12l5,
Rps15a, Rpl3l, Rps28-ps5, Rps2-ps17, Rpl35al5, Mrps15, LOC100910714, LOC148000303, ENSRNOG00000064104, Rpl36l3, LOC120096022, Rpl35al6, LOC120101650, LOC120096161, Rpl37a, LOC120097744, LOC120101197, LOC120096109, Rpl36, Rplp2l2, LOC120098717, Mrps17, LOC134486984, Mrpl21, Rpl19,
LOC120102105, LOC102553078, LOC120101382, Rn5s, Rps29-ps20, Rpsa, Mrpl37, AABR07016623.1, LOC120102569, Rps27l, Rpl28l4, Mrps18a, Mrps11, Mrpl24, Rps18l2, Rps11, AC118772.1, Rpl36l6, Rpl23al2, LOC134478854, Rpl28l2, Rn28s, Rpl22l1, Mrpl48, Rna5s6,
Rpl23al6, Rpl38l1, LOC120101164, Rps2-ps42, Rps26-ps13, Rpl39l4, LOC120102580, Rpl27al3, LOC120102591

Genes annotated directly: located in, IEA; ISO (5):
Calr, Rpl10l, Rps19, Nck1, Dazl

Genes annotated directly: located in, ISO (8):
Cpeb2, Eif4g1, Fxr1, Fxr2, Nufip2, Oas1a, Rps25, Rps3

Genes annotated directly: is active in, IBA | located in, IEA (5):
- Mrpl13 (mitochondrial ribosomal protein L13)
- Mrpl4 (mitochondrial ribosomal protein L4)
- Mrps12 (mitochondrial ribosomal protein S12)
- Rps23-ps11 (ribosomal protein S23, pseudogene 11)
- Rps23l1 (ribosomal protein S23 like 1)

Shown not to apply (1):
- Jrk (Jrk helix-turn-helix protein): located in, ISO

Further genes annotated to more specific terms (103):
Etf1, Dhx29, Mrpl1, Mrps22, Gcn1, Mrpl15, Mrpl41, Abce1, AABR07064719.2, Rpl30l2, Mgat2, Zcchc17, Rack1, Rpl30, Mrpl52, Rpl24l1, Mrpl51, Usp10, Mrpl55, Rps10l2, Mrpl45, Ubcl1, Rps10-ps22, Mrpl10, Nemf,
Rplp0l1, Mrps25, ENSRNOG00000069707, Dap3, Chchd1, LOC120097492, Rpl10al3, AABR07007121.1, Rps9, Rps25-ps11, AABR07049918.1, Mrpl53, Mrpl39, Rpl10al1, LOC120100611, Ltn1, Ubb, Mtg2, Rps25l2, Hbs1l, Npm1, Repin1, LOC134486107, Mrps34, Pelo,
Mrpl32, Mrpl54, Mrpl40, Rps10l6, Ubc, Mrpl41l1, ENSRNOG00000064315, Rnf10, Zfp598, Rps10l7, Rpl30l1, Fau, Ddx3x, Ppargc1a, Rnf14, Rnf25, Gadd45gip1, Mrpl42l1, Riok3, Mrps31, AC128901.1, Mrps27, Rpl10al2, Rps25l3, Mrpl46,
Mrpl43, Mrpl44, Apod, Mrpl57, Rps9l1, Rpl30l3, Rpl7l1, Ascc3, Gspt1, Larp4, Mrpl47, Rps10, Mtg1, Mrpl50, Mrps26, LOC134483817, Mrpl28, Mrpl58, Rbs10l2, Rpl24, Rbm3, Mrpl30, Isg15, Ascc2, Mrpl42,
Mrpl38, Ubbl1, Rpl10a
